UGGCUGG
Rattus norvegicus, miEAA, miRBase Seed family mature

microRNAs (2):
- rno-miR-664-2-5p
- rno-miR-664-1-5p
